negative regulation of low-density lipoprotein receptor activity (GO:1905598)
Mus musculus, miEAA, GO Annotations indirect mature

microRNAs (21):
mmu-miR-15b-5p, mmu-miR-1190, mmu-miR-214-3p, mmu-miR-152-3p, mmu-miR-195a-5p, mmu-miR-1894-5p, mmu-miR-677-5p, mmu-miR-16-5p, mmu-miR-761, mmu-miR-322-5p, mmu-miR-1960, mmu-miR-883a-5p, mmu-miR-497a-5p, mmu-miR-362-3p, mmu-miR-148b-3p, mmu-miR-329-3p, mmu-miR-1907, mmu-miR-148a-3p, mmu-miR-15a-5p, mmu-miR-1906, mmu-miR-1968-5p
